Gene set: MP_ABNORMAL_DORSAL_VENTRAL_POLARITY_OF_THE_SOMITES
Species: Mus musculus
Database: MSigDB 2026.2.Mm, Mammalian Phenotype Ontology
Description: anomalous development or formation of the pattern of somites along the axis that runs from the front (ventral) to the back (dorsal) surface of the body
Exact source: MP:0005223

Members (11):
Efnb2, Hes7, Lfng, Lrp6, Med12, Mib1, Nrarp, Pofut1, Psen1, Pxn, Tbx18
